# RPN7

Organism: Saccharomyces cerevisiae
Source: YeastEnrichr library GO Biological Process 2018
Set type: genes annotated to a Gene Ontology biological process

Genes (56):
ASI1, ASI2, ASI3, CDC34, CDC48, CDC53, CUE5, DDI1, DID4, DOA1, DOA4, DON1, GID10, GID7, GID8, GPB1, IPA1, ITT1, MDM30, MDY2, MUB1, NPL4, PUP1, PUP2, PUP3,
RAD23, RAD4, RPN1, RPN10, RPN11, RPN12, RPN13, RPN14, RPN2, RPN3, RPN5, RPN6, RPN8, RPN9, RTT101, SAN1, SCL1, SSA1, SSA2, TUL1, UBC7, UBC8, UBR2, UFD1, UFD2,
UMP1, VID24, VID28, VID30, VPS36, YDJ1
